Set: INTS1
Species: Homo sapiens
Database: Harmonizome dataset Pathway Commons Protein-Protein Interactions
Description: integrator complex subunit 1. INTS1 is a subunit of the Integrator complex, which associates with the C-terminal domain of RNA polymerase II large subunit (POLR2A; MIM 180660) and mediates 3-prime end processing of small nuclear RNAs U1 (RNU1; MIM 180680) and U2 (RNU2; MIM 180690) (Baillat et al., 2005 [PubMed 16239144]).[supplied by OMIM, Mar 2008] (NCBI Entrez Gene Database, 26173)
Link: http://www.ncbi.nlm.nih.gov/gene/26173
Set type: interacting protein
Association: protein-protein associations from low-throughput or high-throughput protein-protein interaction data
Measurement: association by data aggregation

Genes (897):
ABCF1, ABCF3, ACIN1, ACP2, ACTB, ACTC1, ACTL6A, ACTN1, ACTR1A, ACTR2, ACTR3, ADNP, ADNP2, AFG2A, AFG2B, AGL, AHNAK, AIFM1, AKAP8, ALKBH7, ANAPC1, ANAPC2, ANAPC7, ANLN, ANXA11,
ANXA7, AP1B1, AP2M1, AP3B1, APBB1IP, API5, AQR, ARAP1, ARCN1, ARF4, ARF5, ARFGEF2, ARFIP1, ARGLU1, ARHGEF1, ARHGEF2, ARID1A, ARSB, ATAD3A, ATM, ATP5F1B, ATP9A, ATR, ATRX, AURKA,
AURKB, BABAM1, BARD1, BAZ1A, BCAS2, BCL7C, BCLAF1, BID, BLM, BRD2, BRD4, BRD7, BRD8, BRI3BP, BRIX1, BTAF1, BUB1, BUB1B, BUB3, BZW1, BZW2, C2orf69, CAND1, CAPG, CAPRIN1,
CAPZA1, CAPZB, CARD10, CBX1, CBX3, CBX5, CCDC148, CCNB1, CCNT1, CCT2, CCT3, CCT4, CCT5, CCT6A, CCT7, CCT8, CDC16, CDC20, CDC23, CDC27, CDC5L, CDC73, CDK1, CDK12, CDK3,
CDK9, CDKN2AIP, CHAF1A, CHAF1B, CHAMP1, CHD1L, CHD3, CHD4, CHD7, CHD8, CHEK1, CHERP, CKAP5, CLASP1, CLINT1, CLP1, CLTC, CNOT1, CNOT10, CNOT12, CNOT3, COPA, COPB1, COPB2, COPG1,
COPG2, COPS3, COPS5, COPS6, CPNE3, CPSF1, CPSF2, CPSF3, CPSF4, CPSF7, CSE1L, CSK, CSTF3, CTDP1, CTNNA1, CTNND1, CTTN, CUL1, CWC15, DBN1, DCTN1, DCTN2, DDB1, DDX1, DDX17,
DDX18, DDX19A, DDX19B, DDX21, DDX23, DDX27, DDX39A, DDX39B, DDX3X, DDX41, DDX42, DDX46, DDX47, DDX5, DDX50, DDX54, DDX6, DEAF1, DECR1, DEK, DEPDC7, DHX15, DHX30, DHX8, DHX9,
DIAPH1, DIAPH3, DIDO1, DKC1, DMAP1, DNAH2, DNAJA1, DNAJB11, DNAJC13, DNM1L, DNM2, DOCK1, DOCK2, DOCK5, DOCK8, DPF2, DRG1, DSP, DTNA, DTYMK, DYNC1H1, DYNC1LI1, DYNC1LI2, EBNA1BP2, ECT2,
EDC4, EED, EEF1A1, EEFSEC, EFTUD2, EHD1, EHD4, EHMT1, EIF2B4, EIF2D, EIF2S1, EIF2S2, EIF2S3, EIF3B, EIF3E, EIF3G, EIF3H, EIF3I, EIF3L, EIF4A1, EIF4A2, EIF4A3, EIF4G1, EIF4G2, EIF4G3,
EIF5B, ELAVL1, ELF2, ELP1, ENAH, EP400, EPB41L3, EPB41L5, EPPK1, EPS8L2, ERAL1, ERCC1, ERCC3, ERCC6L, ESR1, ETF1, ETV6, EWSR1, EXOC1, EXOC2, EXOC3, EXOC4, EXOC5, EXOC7, EXOSC10,
EXOSC6, FAF1, FANCD2, FANCI, FASN, FAT1, FEN1, FERMT1, FHOD1, FIP1L1, FLNA, FLNB, FMN1, FMR1, FTSJ3, FUBP1, FUS, FYTTD1, G3BP1, G3BP2, GAPDH, GATAD2A, GATAD2B, GCN1, GEMIN4,
GEMIN6, GLYR1, GMPS, GNA14, GNAS, GNB1, GNB2, GNB3, GNB4, GNL2, GNL3, GOLGA2, GOLGB1, GPS2, GSDME, GSN, GSPT1, GTF2B, GTF2F2, GTF2H1, GTF2I, GTF3C1, GTF3C2, GTF3C3, GTF3C4,
GTF3C5, GTPBP1, GTPBP4, GULP1, H2AC4, H2AC7, H2AZ2, H2BC3, H2BC7, H3-4, H4C6, HACD3, HAUS7, HBS1L, HDAC1, HDAC2, HDLBP, HELLS, HIC2, HIP1R, HIRA, HLTF, HNRNPA0, HNRNPA1, HNRNPA1L2,
HNRNPA2B1, HNRNPA3, HNRNPAB, HNRNPC, HNRNPD, HNRNPF, HNRNPH1, HNRNPK, HNRNPM, HNRNPR, HNRNPU, HNRNPUL1, HSP90AA1, HSP90AB1, HSP90B1, HSPA12A, HSPA1B, HSPA5, HSPA6, HSPA8, HSPA9, HSPB1, HSPD1, HTATSF1, HUWE1,
IK, ILF2, ILF3, ILK, INTS10, INTS11, INTS12, INTS13, INTS14, INTS15, INTS2, INTS3, INTS4, INTS5, INTS6, INTS6L, INTS7, INTS8, INTS9, IPO5, IPO7, IPO9, IQGAP1, ITPK1, JUP,
KANSL1, KDM1A, KHDRBS1, KIF11, KIF21A, KIF27, KIF2C, KIF4A, KIFBP, KMT2D, KNL1, KPNA1, KPNA2, KPNA3, KPNA4, KPNB1, KTI12, LACTB, LARP1, LARP4, LAS1L, LDLRAP1, LENG9, LIMS1, LMNA,
LMO7, LRRC1, LRRC40, LRRC47, LRWD1, LUC7L2, LUC7L3, LUZP2, LYAR, MACF1, MAD1L1, MAGED2, MAGEE2, MAP2K2, MAP2K3, MAP2K4, MAP2K7, MAP7, MARK2, MATR3, MBD3, MDN1, MED12, MED12L, MED16,
MED17, MED27, MED4, MELK, METTL13, MIDEAS, MKI67, MLH1, MLKL, MORF4L1, MORF4L2, MPP2, MRE11, MRPS9, MSH2, MSH6, MTA2, MTA3, MTDH, MTREX, MVP, MYBBP1A, MYH14, MYH9, MYL6,
MYO15B, MYO1B, MYO1C, MYO6, NABP2, NACC1, NAT10, NBN, NCAPD2, NCAPG, NCAPH, NCOR1, NCOR2, NDC80, NELFA, NELFB, NELFCD, NELFE, NF1, NFIC, NFKB2, NIBAN2, NINL, NIPBL, NLN,
NOLC1, NONO, NOP2, NOP56, NOP58, NPM1, NR2C2, NR2F2, NR2F6, NRG1, NSF, NSUN5, NUCLEOLIN, NUDC, NUDT21, NUF2, NUMA1, NUP107, NUP153, NUP155, NUP37, NUP93, OLA1, ORC2, ORC3,
OXSR1, PABPC1, PABPN1, PAK1, PAK4, PARP1, PARP4, PARVA, PARVB, PAXIP1, PBRM1, PCBP1, PCBP2, PCF11, PCNT, PDCD6IP, PDLIM7, PELO, PELP1, PFKM, PFKP, PGAM5, PHGDH, PICALM, PIK3R4,
PKN2, PKP3, PLEC, PLK1, PLRG1, PNN, POGZ, POLD1, POLE, POLR1C, POLR2A, POLR2B, POLR2C, POLR2E, POLR2H, POLR2J, POLR3D, POLR3E, POP1, PPFIA1, PPM1D, PPP1CA, PPP1CB, PPP2CA, PPP2CB,
PPP2R1A, PPP2R1B, PRCC, PRKACA, PRKAG1, PRKDC, PRMT5, PRP4K, PRPF19, PRPF3, PRPF40A, PRPF6, PRPF8, PSIP1, PSMC1, PSMC2, PSMC3, PSMC4, PSMC5, PSMC6, PSMD1, PSMD11, PSMD12, PSMD13, PSMD2,
PSMD3, PSTPIP2, PTBP1, PTBP2, PTBP3, PUF60, PUM1, PUM2, PURA, PWP1, RACGAP1, RAD18, RAD21, RAD50, RAE1, RALY, RANBP2, RANGAP1, RAVER1, RBBP4, RBBP5, RBBP7, RBM10, RBM14, RBM15,
RBM17, RBM28, RBM39, RBM4, RBM45, RBM7, RBMX, RCOR1, RECQL5, RFC2, RFC3, RFC4, RFC5, RFX1, RFX5, RIF1, RING1, RIOK1, RNF130, RNF17, RNF2, RNF32-DT, ROCK2, RPA1, RPA2,
RPA3, RPAP2, RPAP3, RPL10, RPL10A, RPL11, RPL12, RPL13, RPL13A, RPL14, RPL15, RPL17, RPL18, RPL18A, RPL19, RPL22, RPL23A, RPL24, RPL27A, RPL3, RPL31, RPL36, RPL36A, RPL36AL, RPL37A,
RPL4, RPL5, RPL6, RPL7, RPL7A, RPL8, RPLP0, RPN1, RPN2, RPS12, RPS13, RPS14, RPS15A, RPS16, RPS18, RPS19, RPS2, RPS20, RPS23, RPS24, RPS25, RPS26, RPS3, RPS3A, RPS4X,
RPS6, RPS6KA4, RPS6KB2, RPS8, RPS9, RPSA, RRP12, RSL1D1, RTCB, RUVBL1, RUVBL2, RXRB, SART1, SCAF8, SCRIB, SCYL2, SEC23A, SEC23B, SEC24C, SEC31B, SEH1L, SENP3, SEPTIN7, SEPTIN9, SETX,
SF3A1, SF3A2, SF3A3, SF3B1, SF3B2, SF3B3, SF3B4, SFI1, SFPQ, SHC1, SHOC2, SHROOM3, SIN3A, SIRT7, SLC25A5, SMARCA2, SMARCA4, SMARCA5, SMARCAD1, SMARCB1, SMARCC1, SMARCC2, SMARCD1, SMARCE1, SMC1A,
SMC2, SMC3, SMC4, SMCHD1, SMN2, SNAPC4, SND1, SNRNP200, SNRNP40, SNRNP70, SNRPA, SNRPA1, SNRPB2, SNRPD1, SNRPD3, SNRPE, SNUPN, SNW1, SNX12, SNX2, SOX2, SPEN, SPTAN1, SPTBN1, SQSTM1,
SREK1, SRP19, SRP54, SRP68, SRP72, SRPK1, SRPK2, SRRM1, SRRM2, SRSF1, SRSF11, SRSF2, SRSF3, SRSF4, SRSF5, SRSF6, SRSF7, SSH1, SSUH2, STAB1, STAG1, STAG2, STAT3, STAU1, STK24,
SUGT1, SUMO1, SUMO2, SUPT16H, SUPT5H, SUPT6H, SUPV3L1, SYMPK, SYNCRIP, TAF12, TAF15, TAF5L, TAF9, TANC2, TAOK1, TARDBP, TBL1XR1, TBL2, TCEA1, TCOF1, TCP1, TF, TFRC, THAP1, THOC1,
THOC2, THRAP3, TIAL1, TLN1, TLN2, TMOD3, TMPO, TNFAIP2, TNPO1, TOP1, TOP2A, TOP2B, TOX4, TPR, TPX2, TRAP1, TRIM21, TRIM28, TRIP12, TRIP13, TRMT1L, TRRAP, TRUB1, TSG101, TTK,
TUBA1C, TUBA3E, TUBA4A, TUBB, TUBB1, TUBB3, TUBB4B, TUBG1, TUBGCP2, TUBGCP3, TUBGCP4, TUFM, TUT4, TWF1, U2AF1, U2AF2, U2SURP, UBA5, UBAP2L, UBB, UBC, UBE2M, UBE2N, UBE2Q1, UBE2S,
UBL4A, UBN1, UBTF, UCHL5, UMPS, UNC45A, UPF1, UPF2, USO1, USP10, USP24, USP39, USP48, UTP3, VASP, VIM, VPS33A, VPS33B, VPS36, VPS51, VRK1, WAPL, WDR18, WDR33, WDR36,
WDR5, WIZ, WRNIP1, XPO5, XPO6, XRCC6, XRN2, YBX1, YBX3, YEATS4, YLPM1, YTHDC2, YTHDF2, YWHAE, YY1, ZBED4, ZBTB7C, ZC3HC1, ZMYND8, ZNF326, ZNF638, ZNF687
